Organism: Homo sapiens
Source: Enrichr library Jensen DISEASES
Set type: genes associated with a disease
Resource: http://diseases.jensenlab.org/

Genes (10):
- ATAD2 (ATPase family AAA domain containing 2)
- EIF3M (eukaryotic translation initiation factor 3 subunit M)
- ERVV-1 (endogenous retrovirus group V member 1, envelope)
- FCHSD2 (FCH and double SH3 domains 2)
- HAS2-AS1 (HAS2 antisense RNA 1)
- MRPL36 (mitochondrial ribosomal protein L36)
- NFU1 (NFU1 iron-sulfur cluster scaffold)
- OST4 (oligosaccharyltransferase complex subunit 4, non-catalytic)
- SLC25A18 (solute carrier family 25 member 18)
- YY2 (YY2 transcription factor)

Set: Genital herpes
